Organism: Gallus gallus
Source: Gene Ontology annotations
Aspect: biological process
Evidence codes: IEA electronic annotation

Genes annotated directly (3):
- A0A8V0XN14: involved in, IEA
- NPHP3 (nephrocystin 3): involved in, IEA
- TBX18 (T-box transcription factor 18): involved in, IEA

Further genes annotated to more specific terms (3):
SOX9, BMP4, OSR1

GO term: ureter development
The process whose specific outcome is the progression of the ureter over time, from its formation to the mature structure. The ureter is a muscular tube that transports urine from the kidney to the urinary bladder or from the Malpighian tubule to the hindgut.
Identifier: GO:0072189
Parent terms: is a tube development; is a animal organ development; part of renal system development
Child terms with annotated genes: ureter urothelium development (2); ureter morphogenesis (1)
